# behavioral response to cocaine

Organism: Macaca mulatta
Source: Gene Ontology annotations
Aspect: biological process
Evidence codes: IEA electronic annotation

Any process that results in a change in the behavior of an organism as a result of a cocaine stimulus.

Genes annotated directly (1):
- DRD3 (dopamine receptor D3): involved in, IEA

Identifier: GO:0048148
Synonyms: behavioural response to cocaine
Parent terms: is a adult behavior; part of response to cocaine
